PDK2 (Homo sapiens): relations recorded in MSigDB transcription factor motif sets

PDK2 has its expression controlled by FOXA1; FOXO4; MAX; MAZ; MYC; MYCN; REPIN1; TCF12.